Organism: Bos taurus
Source: Gene Ontology annotations
Aspect: biological process
Evidence codes: IEA electronic annotation; ISS sequence or structural similarity

Genes annotated directly (1):
- SLC22A1 (solute carrier family 22 member 1): involved in, ISS; IEA

Further genes annotated to more specific terms (1):
- SLC22A16 (solute carrier family 22 member 16)

GO term: spermidine transport
The directed movement of spermidine, N-(3-aminopropyl)-1,4-diaminobutane, a polyamine formed by the transfer of a propylamine group from decarboxylated S-adenosylmethionine to putrescine, into, out of or within a cell, or between cells, by means of some agent such as a transporter or pore.
Identifier: GO:0015848
Parent terms: is a polyamine transport
Child terms with annotated genes: spermidine transmembrane transport (2)
